Cell type: Plasma cell, Blood, Basal cell carcinoma
Species: Homo sapiens
Database: CellMarker 2.0
Cell Ontology: CL:0000786
Papers: Massively parallel single-cell chromatin landscapes of human immune cell development and intratumoral T cell exhaustion. Nature biotechnology 2019 (PMID 31375813)
Tissue: Blood
Condition: Basal cell carcinoma

Marker genes (1):
- SDC1 (syndecan 1): experiment (PMID 31375813)
